microRNA set: negative regulation of neuron death (GO:1901215)
Species: Mus musculus
Database: miEAA, GO Annotations indirect mature

microRNAs (185):
mmu-let-7a-5p, mmu-miR-669c-3p, mmu-miR-503-5p, mmu-miR-758-3p, mmu-miR-1969, mmu-miR-106a-5p, mmu-miR-378a-3p, mmu-miR-495-3p, mmu-miR-30c-5p, mmu-miR-421-5p, mmu-miR-124-3p, mmu-miR-7a-1-3p, mmu-miR-27a-5p, mmu-miR-200a-3p, mmu-miR-206-3p, mmu-miR-466m-5p, mmu-miR-3095-3p, mmu-miR-669i, mmu-miR-1199-5p, mmu-miR-126a-5p, mmu-miR-10a-3p, mmu-miR-340-5p, mmu-miR-3102-3p, mmu-miR-686, mmu-miR-466d-5p,
mmu-miR-1192, mmu-miR-431-5p, mmu-miR-706, mmu-miR-466i-5p, mmu-miR-466h-5p, mmu-miR-497a-5p, mmu-miR-155-5p, mmu-miR-335-5p, mmu-miR-376b-3p, mmu-let-7b-5p, mmu-miR-410-3p, mmu-miR-380-3p, mmu-miR-136-5p, mmu-miR-466f-3p, mmu-miR-804, mmu-miR-1903, mmu-miR-3089-5p, mmu-miR-539-3p, mmu-miR-1912-3p, mmu-miR-30a-5p, mmu-miR-200b-3p, mmu-miR-410-5p, mmu-miR-339-5p, mmu-miR-467e-5p, mmu-miR-126a-3p,
mmu-miR-466m-3p, mmu-miR-129-1-3p, mmu-miR-669j, mmu-miR-21a-3p, mmu-miR-29b-3p, mmu-miR-669a-3-3p, mmu-miR-3065-5p, mmu-miR-301b-3p, mmu-miR-133a-3p, mmu-miR-24-3p, mmu-miR-344-3p, mmu-miR-449a-5p, mmu-miR-141-3p, mmu-miR-98-5p, mmu-miR-208a-5p, mmu-miR-344d-3p, mmu-miR-297c-5p, mmu-miR-22-3p, mmu-miR-210-3p, mmu-miR-204-5p, mmu-miR-669d-5p, mmu-miR-709, mmu-miR-142a-3p, mmu-miR-665-3p, mmu-miR-425-5p,
mmu-miR-466i-3p, mmu-miR-3103-3p, mmu-miR-3473a, mmu-miR-3105-3p, mmu-miR-669f-3p, mmu-miR-384-5p, mmu-miR-669o-3p, mmu-miR-20a-5p, mmu-miR-146a-5p, mmu-miR-466a-5p, mmu-miR-181a-5p, mmu-miR-1190, mmu-miR-297b-5p, mmu-miR-125b-1-3p, mmu-miR-467f, mmu-miR-17-5p, mmu-miR-17-3p, mmu-miR-466e-5p, mmu-miR-448-3p, mmu-miR-5129-5p, mmu-miR-669a-3p, mmu-miR-16-5p, mmu-miR-377-3p, mmu-miR-499-5p, mmu-miR-10b-5p,
mmu-miR-34b-5p, mmu-miR-541-5p, mmu-miR-185-5p, mmu-miR-466l-5p, mmu-miR-3090-5p, mmu-miR-5101, mmu-miR-30d-5p, mmu-miR-20b-5p, mmu-miR-129-5p, mmu-miR-705, mmu-miR-494-3p, mmu-miR-466k, mmu-miR-466q, mmu-miR-106b-5p, mmu-miR-125b-5p, mmu-miR-216a-5p, mmu-miR-466o-3p, mmu-miR-344e-3p, mmu-miR-1904, mmu-miR-329-3p, mmu-miR-539-5p, mmu-miR-504-5p, mmu-miR-1941-5p, mmu-miR-7a-5p, mmu-miR-362-3p,
mmu-miR-18a-5p, mmu-miR-362-5p, mmu-miR-7b-5p, mmu-miR-1195, mmu-miR-3108-5p, mmu-miR-3087-3p, mmu-miR-466j, mmu-miR-93-5p, mmu-miR-7a-2-3p, mmu-miR-467h, mmu-miR-3098-3p, mmu-miR-134-5p, mmu-miR-3967, mmu-miR-9-5p, mmu-miR-135a-5p, mmu-miR-466n-5p, mmu-miR-223-3p, mmu-miR-696, mmu-miR-218-5p, mmu-miR-29a-3p, mmu-miR-30b-5p, mmu-miR-125a-5p, mmu-miR-363-5p, mmu-miR-381-3p, mmu-miR-326-3p,
mmu-miR-466p-5p, mmu-miR-3064-5p, mmu-miR-34a-5p, mmu-miR-467b-5p, mmu-miR-150-5p, mmu-miR-669e-5p, mmu-miR-346-3p, mmu-miR-30e-5p, mmu-miR-10a-5p, mmu-miR-195a-5p, mmu-miR-3064-3p, mmu-miR-3085-3p, mmu-miR-15a-5p, mmu-miR-452-5p, mmu-let-7i-5p, mmu-miR-5121, mmu-miR-149-5p, mmu-miR-883a-5p, mmu-miR-26a-5p, mmu-miR-1a-3p, mmu-miR-181b-5p, mmu-miR-297a-5p, mmu-miR-882, mmu-miR-324-3p, mmu-miR-129-2-3p,
mmu-miR-324-5p, mmu-miR-205-5p, mmu-miR-3069-3p, mmu-let-7e-5p, mmu-miR-1187, mmu-miR-27a-3p, mmu-let-7d-5p, mmu-miR-669m-5p, mmu-miR-429-3p, mmu-miR-466l-3p
